Phenotype: absent proximal rib
Species: Mus musculus
Database: Mouse Genome Informatics, Mammalian Phenotype annotations of single-gene genotypes
Description: missing part of rib structures near the spine, ribs do not contact vertebrae
Identifier: MP:0000152
Synonyms: absence of proximal ribs
Parent terms: is a abnormal rib morphology

Genes whose perturbation gives this phenotype (4):
- Hoxb6 (homeobox B6): Hoxb6<tm1Mrc>/Hoxb6<tm1Mrc> PMID:7828847
- Ripply2 (ripply transcriptional repressor 2): Ripply2<tm1.1Ysa>/Ripply2<tm1.1Ysa> PMID:17360776
- srt: srt/srt PMID:11818962
- Uncx (UNC homeobox): Uncx<tm1Akis>/Uncx<tm1Akis> PMID:10804169; Uncx<tm1Pgr>/Uncx<tm1Pgr> PMID:10804168
